# Behr syndrome

Organism: Caenorhabditis elegans
Source: Alliance of Genome Resources disease annotations
Evidence codes: IEA electronic annotation

A nervous system disease characterized by early-onset optic atrophy, ataxia, pyramidal signs, spasticity, and intellectual disability that has material basis in homozygous or compound heterozygous mutation in the OPA1 gene on chromosome 3q29.

Associated genes (1):
- eat-3 (Dynamin-like GTPase OPA1, mitochondrial): implicated via orthology, IEA based on MGM1 (Sce); IEA based on OPA1 (Hsa)

Identifier: DOID:0111580
Synonyms: ABORTIVE CEREBELLAR ATAXIA; Abortive cerebellar ataxia (BEHRS); BEHRS; infantile hereditary optic atrophy, Behr complicated form of; infantile hereditary optic atrophy, with neurologic abnormalities; optic atrophy in early childhood, associated with ataxia, spasticity, mental retardation, and posterior column sensory loss
Parent terms: is a autosomal recessive disease; is a intellectual disability; is a syndrome; is a optic atrophy; is a Hearing Loss; is a Ataxia; is a Spasm
